microRNA set: RNMT
Species: Homo sapiens
Database: miEAA, NPInter mature

microRNAs (74):
- hsa-miR-106a-3p
- hsa-miR-1184
- hsa-miR-1185-5p
- hsa-miR-1208
- hsa-miR-1237-3p
- hsa-miR-1244
- hsa-miR-1260a
- hsa-miR-1260b
- hsa-miR-1279
- hsa-miR-1301-3p
- hsa-miR-1305
- hsa-miR-136-3p
- hsa-miR-142-3p
- hsa-miR-144-3p
- hsa-miR-146a-3p
- hsa-miR-15b-3p
- hsa-miR-186-3p
- hsa-miR-1910-5p
- hsa-miR-203a-3p
- hsa-miR-205-3p
- hsa-miR-216a-3p
- hsa-miR-216b-5p
- hsa-miR-222-3p
- hsa-miR-223-3p
- hsa-miR-224-3p
- hsa-miR-224-5p
- hsa-miR-2355-5p
- hsa-miR-27b-3p
- hsa-miR-3065-3p
- hsa-miR-3074-3p
- hsa-miR-3121-3p
- hsa-miR-3145-3p
- hsa-miR-3148
- hsa-miR-3157-5p
- hsa-miR-3182
- hsa-miR-3192-5p
- hsa-miR-32-3p
- hsa-miR-3201
- hsa-miR-320b
- hsa-miR-320c
- hsa-miR-320d
- hsa-miR-331-3p
- hsa-miR-335-3p
- hsa-miR-362-3p
- hsa-miR-3681-3p
- hsa-miR-374b-3p
- hsa-miR-379-3p
- hsa-miR-382-5p
- hsa-miR-4279
- hsa-miR-4326
- hsa-miR-4328
- hsa-miR-4429
- hsa-miR-452-3p
- hsa-miR-494-3p
- hsa-miR-499a-3p
- hsa-miR-501-3p
- hsa-miR-505-3p
- hsa-miR-516a-3p
- hsa-miR-518e-3p
- hsa-miR-519a-3p
- hsa-miR-519b-3p
- hsa-miR-519c-3p
- hsa-miR-522-3p
- hsa-miR-523-3p
- hsa-miR-525-3p
- hsa-miR-5590-3p
- hsa-miR-573
- hsa-miR-579-3p
- hsa-miR-628-3p
- hsa-miR-758-3p
- hsa-miR-764
- hsa-miR-873-5p
- hsa-miR-93-3p
- hsa-miR-98-5p
